Organism: Bos taurus
Source: Gene Ontology annotations
Aspect: molecular function
Evidence codes: IBA biological aspect of ancestor; IEA electronic annotation

Genes annotated directly (1):
- NAAA (N-acylethanolamine acid amidase): enables, IBA; IEA

Genes annotated directly: enables, IEA (11):
CRMP1, AMDHD2, GDA, DPYS, AADAC, DPYSL5, CAD, DPYSL4, DPYSL3, DPYSL2, AMDHD1

Further genes annotated to more specific terms (106):
NDST1, PGLYRP1, QRSL1, NIT2, ACER2, VNN1, ALLC, NGLY1, AGA, NADSYN1, TGM2, DCLRE1B, GNPDA2, HDAC11, ASNS, HINT3, SIRT1, MTHFD1, HDAC4, HDAC9, DDAH1, UPB1, ASAH2, APOBEC3Z1, ZBP1,
DCLRE1A, PADI3, MAPDA, DPEP2, AMPD1, GLS2, ACY1, ADARB2, CDADC1, MBLAC2, GLS, PIGL, HDAC8, APOBEC1, HDAC6, PARK7, SIRT5, APOBEC3H, ADARB1, MTHFD2, OPLAH, HDAC1, FHIT, NTAQ1, DCTD,
ARG1, HDAC3, NTAN1, PADI2, DPEP1, ASRGL1, URAH, GNPDA1, VNN2, HDAC7, PGLYRP2, SIRT2, ADA2, AMPD2, BTD, AGMAT, ASAH1, ARG2, ADAR, AFMID, PTER, ACER3, ASPA, FAAH, AICDA,
GCH1, ACER1, APOBEC2, HDAC2, CDA, DPEP3, HINT2, NDST4, LACC1, ADAT1, ADAT2, PADI1, AMPD3, HINT1, LOC513210, CTPS1, PGLYRP4, ADAD1, MTHFD2L, PADI6, NIT1, ATIC, PDF, RIDA, PM20D1,
PGLYRP3, ADAD2, ASPG, HDAC5, PADI4, ADA

GO term: hydrolase activity, acting on carbon-nitrogen (but not peptide) bonds
Catalysis of the hydrolysis of any carbon-nitrogen bond, C-N, with the exception of peptide bonds.
Identifier: GO:0016810
Parent terms: is a hydrolase activity
Child terms with annotated genes: hydrolase activity, acting on carbon-nitrogen (but not peptide) bonds, in linear amides (61); hydrolase activity, acting on carbon-nitrogen (but not peptide) bonds, in cyclic amides (11); hydrolase activity, acting on carbon-nitrogen (but not peptide) bonds, in linear amidines (10); hydrolase activity, acting on carbon-nitrogen (but not peptide) bonds, in cyclic amidines (28); deaminase activity (27)
